Organism: Homo sapiens
Source: miEAA, NPInter mature

microRNAs (1):
- hsa-miR-425-5p

microRNA set: GNB5
